craniosynostosis 2
Xenopus laevis, Alliance of Genome Resources disease annotations

A craniosynostosis characterized by a highly variable craniosynostosis with frontal bossing, turribrachycephaly and cloverleaf skull anomaly that has material basis in heterozygous mutation in the MSX2 gene on chromosome 5q35.

Identifier: DOID:0061009
Synonyms: craniosynostosis, Boston-type; craniosynostosis, type 2; craniosynostosis, Warman-type; CRS2; CSB; Warman-Mulliken-Hayward syndrome
Parent terms: is a autosomal dominant disease; is a visual epilepsy; is a syndrome; is a craniosynostosis
Evidence codes: IEA electronic annotation

Associated genes (2):
- msx2.L (msh homeobox 2 L homeolog): implicated via orthology, IEA based on MSX2 (Hsa)
- msx2.S (msh homeobox 2 S homeolog): implicated via orthology, IEA based on MSX2 (Hsa)
